DVL1 human tf ARCHS4 coexpression
Homo sapiens, Enrichr library ARCHS4 TFs Coexp

Set type: genes whose expression correlates most with the named gene across public RNA-seq samples
Resource: http://amp.pharm.mssm.edu/archs4

Genes (299):
ABL1, ACADVL, ACAP3, ACO2, ACTA1, ACTN4, ADAM15, ADSS1, AGAP3, AGRN, AKT1, AKT1S1, AMPD1, ANAPC2, ANKRD23, ANKRD52, ARFGAP1, ARHGDIA, ART1, ASB10, ASB2, ATAD3A, ATN1, ATP2A1, ATP2A2,
ATXN7L3, B4GALT2, BAG6, BCAR1, BIN1, BOP1, BSG, BTBD2, C10orf71, CACNA1S, CAND2, CAPN15, CAPN3, CAPNS1, CARM1, CASQ1, CD151, CDC37, CDC42BPB, CDC42EP1, CDK16, CENPB, CEP170B, CHPF, CIC,
CIZ1, CKM, CLPTM1, CLTB, CLUH, CNOT12, COQ8A, CORO6, COX6A2, CPSF1, CPTP, CTDNEP1, CUEDC1, DAB2IP, DAPK3, DAZAP1, DCAF6, DHRS7C, DLST, DMPK, DNAJB2, DNAJC5, DNASE1L1, DUS1L, DUSP13B,
DUSP29, EEF1A2, EEF2, EIF3B, EIF4G1, EPHA2, EPN1, ERF, ESRRA, FASTK, FBP2, FBRSL1, FBXL19, FBXW5, FGFRL1, FHL3, FHOD1, FITM1, FLII, FXYD1, FYCO1, FZR1, GALNT2, GANAB, GCN1,
GIPC1, GIT1, GNB2, GPC1, GYS1, HDGF, HDLBP, HHATL, HJV, HSF1, HSPB8, ILRUN, INF2, INPPL1, INTS1, IRAK1, IRF2BP1, ITPR3, JPH2, KCNJ12, KDM5C, KHSRP, KIFC2, KLC2, KLF16,
KLHL17, KLHL38, LAMA5, LBX1, LMNB2, LONP1, LRFN4, LRP3, LRP5, LRRC14B, LRRC20, LZTS2, MACROD1, MAFK, MAP2K2, MAP4, MAP7D1, MAST2, MAZ, MB, MBD3, MFN2, MGAT4B, MINK1, MOGS,
MPRIP, MTA1, MYADML2, MYBBP1A, MYBPC1, MYBPC2, MYL2, MYLK2, MYO18A, MYO1C, MYOT, MYOZ1, NACC1, NCOR2, NDST1, NELFB, NEURL4, NFE2L1, NHERF2, NIBAN2, NOC2L, NOP9, NT5C1A, OBSCN, OGDH,
OPLAH, PACSIN3, PCNX3, PEBP4, PERM1, PGAM2, PGM1, PHKA1, PIEZO1, PKD1, PKD1P1, PKN1, PKP3, PLCD3, PLEC, PLEKHM2, PLPP7, PLXNA1, PLXNB2, POLRMT, PPDPFL, PPP1R12C, PPP1R14B, PRKACA, PRKCSH,
PROB1, PRPF19, PRRC2A, PSMD3, PTGES2, PTP4A3, PTPA, PTPN23, PYGM, RAB11FIP3, RABL6, RAD23A, RECQL4, REPIN1, REXO1, RNF187, RP11-958N24.1, RPS6KA4, RPTOR, RTN2, RYR1, S100A1, SBF1, SCAF1, SCN1B,
SCRIB, SCYL1, SDF4, SEMA6C, SENP3, SGCA, SH3BP5L, SH3GLB2, SHISA4, SLC25A10, SLC27A4, SLC2A4RG, SLC4A2, SLN, SMCO1, SMG5, SMTN, SMTNL1, SMTNL2, SNRNP70, SNTA1, SPEG, SREBF1, STAC3, STK11,
STK25, STRN4, STUB1, SYMPK, SYNPO, SYPL2, SZRD1, TAOK2, TBC1D9B, TCAP, TCEA3, THOP1, TLE5, TMEM250, TMEM259, TMEM38A, TMEM52, TMOD4, TNNC2, TNNI2, TNNT1, TNNT3, TOM1L2, TPM2, TRAF7,
TRIM28, TRIM54, TRIP10, U2AF2, UBE2M, UCP3, ULK1, UPF1, USF2, USP19, USP5, VARS1, YBX3, YKT6, ZBTB47, ZC3H7B, ZDHHC8, ZNF282, ZNF358, ZNF512B, ZNF598, ZNF768, ZNF787, ZNF865
